Organism: Homo sapiens
Source: miEAA, GO Annotations indirect mature

microRNAs (660):
hsa-let-7a-2-3p, hsa-let-7a-3p, hsa-let-7a-5p, hsa-let-7b-3p, hsa-let-7b-5p, hsa-let-7c-5p, hsa-let-7e-5p, hsa-let-7f-1-3p, hsa-let-7g-3p, hsa-let-7g-5p, hsa-miR-1-3p, hsa-miR-100-3p, hsa-miR-101-5p, hsa-miR-106a-3p, hsa-miR-106a-5p, hsa-miR-106b-3p, hsa-miR-106b-5p, hsa-miR-107, hsa-miR-10a-5p, hsa-miR-10b-5p, hsa-miR-1178-3p, hsa-miR-1179, hsa-miR-1181, hsa-miR-1183, hsa-miR-1202,
hsa-miR-1208, hsa-miR-122-5p, hsa-miR-1225-3p, hsa-miR-1226-3p, hsa-miR-1226-5p, hsa-miR-1228-3p, hsa-miR-1229-3p, hsa-miR-1233-3p, hsa-miR-1234-3p, hsa-miR-124-3p, hsa-miR-124-5p, hsa-miR-1250-3p, hsa-miR-125a-3p, hsa-miR-125a-5p, hsa-miR-125b-5p, hsa-miR-126-3p, hsa-miR-126-5p, hsa-miR-1267, hsa-miR-127-5p, hsa-miR-1276, hsa-miR-1277-5p, hsa-miR-128-3p, hsa-miR-1285-3p, hsa-miR-1288-5p, hsa-miR-129-5p,
hsa-miR-1292-5p, hsa-miR-1296-5p, hsa-miR-1304-3p, hsa-miR-130a-5p, hsa-miR-130b-3p, hsa-miR-130b-5p, hsa-miR-132-3p, hsa-miR-1321, hsa-miR-1322, hsa-miR-134-5p, hsa-miR-135a-5p, hsa-miR-135b-5p, hsa-miR-137-3p, hsa-miR-138-1-3p, hsa-miR-138-2-3p, hsa-miR-138-5p, hsa-miR-139-5p, hsa-miR-140-3p, hsa-miR-140-5p, hsa-miR-141-3p, hsa-miR-142-3p, hsa-miR-142-5p, hsa-miR-143-5p, hsa-miR-144-3p, hsa-miR-145-5p,
hsa-miR-1468-3p, hsa-miR-146a-5p, hsa-miR-146b-5p, hsa-miR-148a-3p, hsa-miR-148b-3p, hsa-miR-149-5p, hsa-miR-150-5p, hsa-miR-151a-3p, hsa-miR-153-3p, hsa-miR-153-5p, hsa-miR-155-5p, hsa-miR-15a-5p, hsa-miR-15b-5p, hsa-miR-16-5p, hsa-miR-17-5p, hsa-miR-181a-2-3p, hsa-miR-181a-5p, hsa-miR-181b-5p, hsa-miR-181c-5p, hsa-miR-181d-5p, hsa-miR-182-3p, hsa-miR-182-5p, hsa-miR-1825, hsa-miR-183-3p, hsa-miR-183-5p,
hsa-miR-186-3p, hsa-miR-186-5p, hsa-miR-187-5p, hsa-miR-18a-3p, hsa-miR-18a-5p, hsa-miR-18b-5p, hsa-miR-190a-3p, hsa-miR-1910-3p, hsa-miR-1914-3p, hsa-miR-1915-3p, hsa-miR-192-5p, hsa-miR-193b-3p, hsa-miR-195-5p, hsa-miR-197-3p, hsa-miR-1976, hsa-miR-199a-3p, hsa-miR-199a-5p, hsa-miR-199b-5p, hsa-miR-19a-3p, hsa-miR-19a-5p, hsa-miR-19b-1-5p, hsa-miR-19b-2-5p, hsa-miR-19b-3p, hsa-miR-200a-3p, hsa-miR-200b-3p,
hsa-miR-200c-3p, hsa-miR-200c-5p, hsa-miR-203a-3p, hsa-miR-203b-3p, hsa-miR-205-5p, hsa-miR-208a-3p, hsa-miR-20a-3p, hsa-miR-20a-5p, hsa-miR-20b-5p, hsa-miR-21-3p, hsa-miR-21-5p, hsa-miR-210-3p, hsa-miR-2116-5p, hsa-miR-212-3p, hsa-miR-214-3p, hsa-miR-214-5p, hsa-miR-215-3p, hsa-miR-215-5p, hsa-miR-217-5p, hsa-miR-218-5p, hsa-miR-22-3p, hsa-miR-22-5p, hsa-miR-221-3p, hsa-miR-222-3p, hsa-miR-223-3p,
hsa-miR-223-5p, hsa-miR-2276-3p, hsa-miR-2276-5p, hsa-miR-2278, hsa-miR-23a-3p, hsa-miR-23a-5p, hsa-miR-23b-3p, hsa-miR-23b-5p, hsa-miR-23c, hsa-miR-24-3p, hsa-miR-25-3p, hsa-miR-2682-3p, hsa-miR-2682-5p, hsa-miR-26a-5p, hsa-miR-26b-5p, hsa-miR-27a-3p, hsa-miR-28-3p, hsa-miR-28-5p, hsa-miR-296-3p, hsa-miR-299-5p, hsa-miR-29a-3p, hsa-miR-29b-1-5p, hsa-miR-29b-3p, hsa-miR-300, hsa-miR-302c-5p,
hsa-miR-302f, hsa-miR-3064-3p, hsa-miR-3065-5p, hsa-miR-3074-3p, hsa-miR-30a-5p, hsa-miR-30c-5p, hsa-miR-30d-5p, hsa-miR-31-3p, hsa-miR-31-5p, hsa-miR-3119, hsa-miR-3120-5p, hsa-miR-3121-3p, hsa-miR-3123, hsa-miR-3128, hsa-miR-3135a, hsa-miR-3135b, hsa-miR-3137, hsa-miR-3152-5p, hsa-miR-3153, hsa-miR-3160-3p, hsa-miR-3163, hsa-miR-3164, hsa-miR-3184-5p, hsa-miR-3187-5p, hsa-miR-3199,
hsa-miR-320a-3p, hsa-miR-320b, hsa-miR-320c, hsa-miR-320d, hsa-miR-323a-3p, hsa-miR-324-3p, hsa-miR-324-5p, hsa-miR-326, hsa-miR-328-3p, hsa-miR-329-3p, hsa-miR-329-5p, hsa-miR-330-5p, hsa-miR-331-3p, hsa-miR-335-3p, hsa-miR-335-5p, hsa-miR-337-3p, hsa-miR-338-3p, hsa-miR-339-5p, hsa-miR-33a-5p, hsa-miR-340-3p, hsa-miR-340-5p, hsa-miR-342-3p, hsa-miR-346, hsa-miR-34a-5p, hsa-miR-34b-3p,
hsa-miR-34b-5p, hsa-miR-34c-5p, hsa-miR-3609, hsa-miR-361-5p, hsa-miR-3613-3p, hsa-miR-362-3p, hsa-miR-3622a-3p, hsa-miR-3622b-3p, hsa-miR-3650, hsa-miR-3652, hsa-miR-365a-5p, hsa-miR-365b-5p, hsa-miR-3662, hsa-miR-3668, hsa-miR-367-5p, hsa-miR-3672, hsa-miR-3674, hsa-miR-3680-3p, hsa-miR-3680-5p, hsa-miR-3692-3p, hsa-miR-371a-5p, hsa-miR-371b-3p, hsa-miR-371b-5p, hsa-miR-372-5p, hsa-miR-373-5p,
hsa-miR-374a-5p, hsa-miR-374c-3p, hsa-miR-375-3p, hsa-miR-377-3p, hsa-miR-378a-3p, hsa-miR-378a-5p, hsa-miR-378g, hsa-miR-378j, hsa-miR-381-3p, hsa-miR-3914, hsa-miR-3919, hsa-miR-3922-5p, hsa-miR-3924, hsa-miR-3927-5p, hsa-miR-3928-5p, hsa-miR-3941, hsa-miR-3972, hsa-miR-3973, hsa-miR-410-5p, hsa-miR-423-3p, hsa-miR-423-5p, hsa-miR-424-5p, hsa-miR-425-3p, hsa-miR-4252, hsa-miR-4255,
hsa-miR-4262, hsa-miR-4266, hsa-miR-4270, hsa-miR-4273, hsa-miR-4275, hsa-miR-4279, hsa-miR-4282, hsa-miR-4284, hsa-miR-4287, hsa-miR-4288, hsa-miR-429, hsa-miR-4294, hsa-miR-4308, hsa-miR-4311, hsa-miR-4325, hsa-miR-4328, hsa-miR-433-3p, hsa-miR-4418, hsa-miR-4423-5p, hsa-miR-4424, hsa-miR-4429, hsa-miR-4430, hsa-miR-4438, hsa-miR-4441, hsa-miR-4445-5p,
hsa-miR-4452, hsa-miR-4454, hsa-miR-4463, hsa-miR-4464, hsa-miR-4469, hsa-miR-4470, hsa-miR-4479, hsa-miR-448, hsa-miR-4482-3p, hsa-miR-4486, hsa-miR-4487, hsa-miR-4496, hsa-miR-4499, hsa-miR-449a, hsa-miR-449b-5p, hsa-miR-449c-5p, hsa-miR-450a-5p, hsa-miR-450b-5p, hsa-miR-4516, hsa-miR-4524a-3p, hsa-miR-4524b-3p, hsa-miR-455-3p, hsa-miR-4639-3p, hsa-miR-4643, hsa-miR-4662a-5p,
hsa-miR-4666b, hsa-miR-4668-3p, hsa-miR-4677-5p, hsa-miR-4680-5p, hsa-miR-4682, hsa-miR-4684-5p, hsa-miR-4685-3p, hsa-miR-4685-5p, hsa-miR-4690-3p, hsa-miR-4693-5p, hsa-miR-4695-5p, hsa-miR-4699-3p, hsa-miR-4709-3p, hsa-miR-4709-5p, hsa-miR-4712-3p, hsa-miR-4714-3p, hsa-miR-4715-3p, hsa-miR-4717-3p, hsa-miR-4719, hsa-miR-4720-3p, hsa-miR-4722-3p, hsa-miR-4724-5p, hsa-miR-4726-3p, hsa-miR-4728-3p, hsa-miR-4729,
hsa-miR-4735-3p, hsa-miR-4735-5p, hsa-miR-4739, hsa-miR-4748, hsa-miR-4756-5p, hsa-miR-4762-5p, hsa-miR-4766-3p, hsa-miR-4768-5p, hsa-miR-4772-3p, hsa-miR-4774-3p, hsa-miR-4775, hsa-miR-4776-3p, hsa-miR-4778-3p, hsa-miR-4779, hsa-miR-4780, hsa-miR-4786-3p, hsa-miR-4789-3p, hsa-miR-4789-5p, hsa-miR-4793-3p, hsa-miR-4795-3p, hsa-miR-4795-5p, hsa-miR-4796-3p, hsa-miR-4797-5p, hsa-miR-4798-3p, hsa-miR-4799-5p,
hsa-miR-4804-3p, hsa-miR-484, hsa-miR-494-3p, hsa-miR-495-3p, hsa-miR-496, hsa-miR-497-3p, hsa-miR-497-5p, hsa-miR-498-5p, hsa-miR-499a-5p, hsa-miR-5003-5p, hsa-miR-5006-5p, hsa-miR-5009-3p, hsa-miR-500a-5p, hsa-miR-500b-3p, hsa-miR-501-5p, hsa-miR-5011-3p, hsa-miR-5011-5p, hsa-miR-504-3p, hsa-miR-504-5p, hsa-miR-505-3p, hsa-miR-506-3p, hsa-miR-507, hsa-miR-5089-3p, hsa-miR-5089-5p, hsa-miR-509-3-5p,
hsa-miR-509-5p, hsa-miR-5094, hsa-miR-511-3p, hsa-miR-513b-5p, hsa-miR-5189-5p, hsa-miR-518a-3p, hsa-miR-518a-5p, hsa-miR-518b, hsa-miR-518c-3p, hsa-miR-518d-3p, hsa-miR-518f-3p, hsa-miR-5194, hsa-miR-519a-3p, hsa-miR-519c-3p, hsa-miR-519d-3p, hsa-miR-520a-5p, hsa-miR-520c-3p, hsa-miR-520d-5p, hsa-miR-524-5p, hsa-miR-525-5p, hsa-miR-526b-3p, hsa-miR-526b-5p, hsa-miR-527, hsa-miR-541-5p, hsa-miR-543,
hsa-miR-544a, hsa-miR-544b, hsa-miR-545-3p, hsa-miR-548a-5p, hsa-miR-548aa, hsa-miR-548ab, hsa-miR-548ac, hsa-miR-548ad-5p, hsa-miR-548ae-3p, hsa-miR-548ae-5p, hsa-miR-548ag, hsa-miR-548ah-3p, hsa-miR-548ah-5p, hsa-miR-548ai, hsa-miR-548aj-3p, hsa-miR-548aj-5p, hsa-miR-548ak, hsa-miR-548am-3p, hsa-miR-548am-5p, hsa-miR-548ap-3p, hsa-miR-548ap-5p, hsa-miR-548aq-3p, hsa-miR-548aq-5p, hsa-miR-548ar-5p, hsa-miR-548as-5p,
hsa-miR-548au-3p, hsa-miR-548au-5p, hsa-miR-548av-3p, hsa-miR-548aw, hsa-miR-548ay-5p, hsa-miR-548az-5p, hsa-miR-548b-5p, hsa-miR-548ba, hsa-miR-548bb-3p, hsa-miR-548bb-5p, hsa-miR-548c-3p, hsa-miR-548c-5p, hsa-miR-548d-3p, hsa-miR-548d-5p, hsa-miR-548e-5p, hsa-miR-548f-5p, hsa-miR-548g-5p, hsa-miR-548h-3p, hsa-miR-548h-5p, hsa-miR-548i, hsa-miR-548j-3p, hsa-miR-548j-5p, hsa-miR-548l, hsa-miR-548n, hsa-miR-548o-5p,
hsa-miR-548p, hsa-miR-548t-3p, hsa-miR-548t-5p, hsa-miR-548w, hsa-miR-548x-3p, hsa-miR-548x-5p, hsa-miR-548y, hsa-miR-548z, hsa-miR-550b-3p, hsa-miR-552-5p, hsa-miR-557, hsa-miR-558, hsa-miR-5580-3p, hsa-miR-5581-3p, hsa-miR-5588-3p, hsa-miR-559, hsa-miR-5590-3p, hsa-miR-561-3p, hsa-miR-561-5p, hsa-miR-5680, hsa-miR-5681a, hsa-miR-5681b, hsa-miR-5685, hsa-miR-5688, hsa-miR-5689,
hsa-miR-5692a, hsa-miR-5696, hsa-miR-5698, hsa-miR-570-3p, hsa-miR-570-5p, hsa-miR-574-3p, hsa-miR-574-5p, hsa-miR-576-3p, hsa-miR-577, hsa-miR-579-3p, hsa-miR-582-5p, hsa-miR-583, hsa-miR-584-3p, hsa-miR-585-5p, hsa-miR-589-3p, hsa-miR-590-3p, hsa-miR-590-5p, hsa-miR-592, hsa-miR-595, hsa-miR-603, hsa-miR-605-5p, hsa-miR-6069, hsa-miR-6073, hsa-miR-6079, hsa-miR-612,
hsa-miR-615-3p, hsa-miR-616-5p, hsa-miR-618, hsa-miR-619-5p, hsa-miR-621, hsa-miR-625-3p, hsa-miR-627-5p, hsa-miR-629-3p, hsa-miR-632, hsa-miR-642a-5p, hsa-miR-643, hsa-miR-6499-3p, hsa-miR-6501-3p, hsa-miR-6501-5p, hsa-miR-6506-5p, hsa-miR-6507-3p, hsa-miR-6511a-5p, hsa-miR-6514-3p, hsa-miR-652-3p, hsa-miR-653-5p, hsa-miR-654-3p, hsa-miR-664a-3p, hsa-miR-664b-3p, hsa-miR-665, hsa-miR-668-3p,
hsa-miR-671-5p, hsa-miR-6727-3p, hsa-miR-6733-5p, hsa-miR-6734-5p, hsa-miR-6735-3p, hsa-miR-6738-5p, hsa-miR-6739-3p, hsa-miR-6739-5p, hsa-miR-6747-3p, hsa-miR-675-3p, hsa-miR-6750-5p, hsa-miR-6754-5p, hsa-miR-6755-5p, hsa-miR-6757-3p, hsa-miR-6759-3p, hsa-miR-6760-3p, hsa-miR-6760-5p, hsa-miR-6762-3p, hsa-miR-6764-5p, hsa-miR-6768-5p, hsa-miR-6773-3p, hsa-miR-6779-3p, hsa-miR-6781-3p, hsa-miR-6783-5p, hsa-miR-6788-3p,
hsa-miR-6789-3p, hsa-miR-6806-3p, hsa-miR-6806-5p, hsa-miR-6807-3p, hsa-miR-6807-5p, hsa-miR-6808-5p, hsa-miR-6809-3p, hsa-miR-6809-5p, hsa-miR-6811-3p, hsa-miR-6815-3p, hsa-miR-6815-5p, hsa-miR-6817-3p, hsa-miR-6820-3p, hsa-miR-6822-5p, hsa-miR-6827-3p, hsa-miR-6828-5p, hsa-miR-6831-3p, hsa-miR-6832-3p, hsa-miR-6833-3p, hsa-miR-6834-5p, hsa-miR-6836-3p, hsa-miR-6837-5p, hsa-miR-6838-5p, hsa-miR-6839-5p, hsa-miR-6840-3p,
hsa-miR-6845-3p, hsa-miR-6849-3p, hsa-miR-6860, hsa-miR-6864-3p, hsa-miR-6865-5p, hsa-miR-6867-3p, hsa-miR-6867-5p, hsa-miR-6869-5p, hsa-miR-6871-3p, hsa-miR-6872-3p, hsa-miR-6873-3p, hsa-miR-6875-3p, hsa-miR-6878-5p, hsa-miR-6882-5p, hsa-miR-6888-3p, hsa-miR-6892-3p, hsa-miR-6893-5p, hsa-miR-6894-3p, hsa-miR-6895-3p, hsa-miR-7-1-3p, hsa-miR-7-2-3p, hsa-miR-7-5p, hsa-miR-7106-5p, hsa-miR-7107-5p, hsa-miR-7110-3p,
hsa-miR-7113-3p, hsa-miR-7113-5p, hsa-miR-7151-3p, hsa-miR-7156-5p, hsa-miR-7158-3p, hsa-miR-7158-5p, hsa-miR-7159-3p, hsa-miR-744-3p, hsa-miR-744-5p, hsa-miR-764, hsa-miR-765, hsa-miR-7852-3p, hsa-miR-7977, hsa-miR-8052, hsa-miR-8055, hsa-miR-8057, hsa-miR-8064, hsa-miR-8075, hsa-miR-8081, hsa-miR-8485, hsa-miR-874-3p, hsa-miR-877-3p, hsa-miR-889-3p, hsa-miR-9-5p, hsa-miR-922,
hsa-miR-92a-3p, hsa-miR-92b-3p, hsa-miR-93-3p, hsa-miR-93-5p, hsa-miR-933, hsa-miR-935, hsa-miR-937-5p, hsa-miR-940, hsa-miR-96-5p, hsa-miR-98-3p

microRNA set: positive regulation of erythrocyte differentiation (GO:0045648)
